Organism: Mus musculus
Source: miEAA, GO Annotations indirect mature

microRNAs (45):
mmu-miR-669e-5p, mmu-miR-129-5p, mmu-miR-324-3p, mmu-miR-146a-5p, mmu-miR-204-5p, mmu-miR-744-5p, mmu-miR-1933-3p, mmu-miR-706, mmu-miR-5098, mmu-miR-7b-5p, mmu-miR-541-5p, mmu-miR-669b-5p, mmu-miR-211-5p, mmu-miR-139-5p, mmu-miR-146a-3p, mmu-miR-146b-5p, mmu-miR-34a-3p, mmu-miR-30a-5p, mmu-miR-882, mmu-miR-199a-5p, mmu-miR-466f-3p, mmu-miR-3473a, mmu-miR-1a-3p, mmu-miR-503-5p, mmu-miR-380-3p,
mmu-miR-677-5p, mmu-miR-3074-2-3p, mmu-miR-543-3p, mmu-miR-431-5p, mmu-miR-466o-3p, mmu-miR-185-5p, mmu-miR-466m-3p, mmu-miR-149-5p, mmu-miR-105, mmu-miR-590-3p, mmu-miR-1264-3p, mmu-miR-34a-5p, mmu-miR-466h-3p, mmu-miR-34b-5p, mmu-miR-150-5p, mmu-miR-363-5p, mmu-miR-762, mmu-miR-34c-5p, mmu-miR-5101, mmu-miR-696

microRNA set: cellular response to follicle-stimulating hormone stimulus (GO:0071372)
